Organism: Homo sapiens
Source: CellMarker 2.0
Tissue: Fetal liver
Condition: normal

Marker genes (3):
- FLT1 (fms related receptor tyrosine kinase 1): single-cell sequencing (PMID 28614297)
- FLT4 (fms related receptor tyrosine kinase 4): reported as VEGFR3; experiment (PMID 32690901)
- KDR (kinase insert domain receptor): experiment (PMID 32690901)

Cell type: Endothelial cell, Fetal liver
Cell Ontology: CL:0000115
Papers: Multilineage communication regulates human liver bud development from pluripotency. Nature 2017 (PMID 28614297) | Comparative analysis of cell lineage differentiation during hepatogenesis in humans and mice at the single-cell transcriptome level. Cell research 2020 (PMID 32690901)
